GO term: low-density lipoprotein particle receptor binding
Species: Drosophila melanogaster
Database: Gene Ontology annotations
Description: Binding to a low-density lipoprotein receptor.
Identifier: GO:0050750
Synonyms: LDL receptor binding; low-density lipoprotein receptor binding
Parent terms: is a lipoprotein particle receptor binding
Aspect: molecular function
Evidence codes: IEA electronic annotation

Genes annotated directly (1):
- CG8507 (uncharacterized protein): enables, IEA
